# PMC11784160-rmdopen-11-1-s001.pdf-18-PDGF-AA_TEAD1

Organism: Homo sapiens
Source: Harmonizome dataset Rummagene Transcription Factor Associations 2026
Set type: transcription factor
Association: gene-transcription factor associations from automated text-mining of biomedical literature
Measurement: association by text-mining

Genes (14):
CXCL10 IL3 IL9 IL7 IL15 IL17A IL6 IL13 CCL7 IL4 CCL2 IL1RN IL5 IL2

Study: PMC11784160
